# mmu-miR-6935-5p

Organism: Mus musculus
Source: DIANA-TarBase v9

Targets supported by HITS-CLIP (10):
- Atp6v1a (ATPase, H+ transporting, lysosomal V1 subunit A)
- Fkbp8 (FK506 binding protein 8)
- Ggta1 (glycoprotein galactosyltransferase alpha 1, 3)
- Gpr137 (G protein-coupled receptor 137)
- Hyou1 (hypoxia up-regulated 1)
- Mtrex (Mtr4 exosome RNA helicase)
- Nfatc2ip (nuclear factor of activated T cells, cytoplasmic, calcineurin dependent 2 interacting protein)
- Ormdl3 (ORM1-like 3 (S. cerevisiae))
- Sufu (SUFU negative regulator of hedgehog signaling)
- Zfp516 (zinc finger protein 516)
